Organism: Homo sapiens
Source: Harmonizome dataset TargetScan Predicted Nonconserved microRNA Targets
Set type: microRNA
Association: target gene-microRNA associations predicted using nonconserved miRNA seed sequences
Measurement: association by computational motif search

Genes (708):
C1orf162, FZD2, DDX46, NCAN, ZDHHC14, ATP4B, CDH8, OSBPL10, ZDHHC15, TRANK1, G6PC2, P2RY4, SPINT3, ELAVL4, CNDP1, WWP2, DELEC1, UGT3A1, SPATA31D4, AGER, TMEM95, DTNA, ZIC1, RASAL2, C5orf15,
CYTH2, LHX6, DNM1L, C10orf105, GARS1, KREMEN2, PAX3, PUS10, IGFL3, HLA-DMA, RPAP3, KCNH2, CLEC4M, PURA, TTC22, BPNT2, C6orf141, MTHFSD, STAT6, H2AB1, TRIM14, HCN2, ARL5B, TRIM10, AVPI1,
TEKT4P2, SCAF11, MPL, ZSWIM4, TNFRSF9, ACSF2, LAPTM4B, NVL, NOX5, FBRSL1, GJB4, NUAK2, C1orf159, RIPOR1, ERN2, SEMA6A, MCC, SRP14, UBL5, MAB21L1, GRAMD1A, SMTN, WNK4, MIOX, CBFA2T2,
DCSTAMP, ARV1, DHRS3, C11orf21, H2AB3, APOL6, NR1D1, PTPDC1, M6PR, GRIP1, SEMA4D, ZBP1, BCAN, PPP6R1, FBRS, HIP1, CENPT, PPP2R1A, ZBTB33, NAV2, BARHL2, KRTAP4-4, GYS1, KANK2, ATP2A3,
ARGFX, GTF2A2, CYP4A11, DERL1, TRPM4, KRT71, GMIP, FRMPD4, HOXB4, PDLIM3, CCDC3, PSMB11, CEACAM16, SETD5, PKN3, NCAPH, CD180, VAMP2, POM121L12, SLC22A7, FCRL5, KICS2, ITPRIPL2, ZNF106, FGF14,
GALNT6, NOX1, SUFU, KCNS2, CNNM1, KLK5, C20orf203, PCDH12, MOBP, NR5A1, LY6E, KNDC1, CDK2AP2, EMILIN3, PODNL1, TAPBPL, GPR146, ISYNA1, XPNPEP2, ZNF469, ELMO2, PTPN14, PHF12, HLA-DQB2, STAC2,
MYO18A, RASGRP4, GLP1R, DUSP2, DAO, SLC68A1, ERCC6, KCNC1, INTS6, ATP6V0D2, PGF, CHD5, POLR2F, EBF2, ATG16L1, SLC10A3, DMKN, ALPP, SYT7, RADIL, TMEM88, SLC25A23, MUSTN1, APOBEC3C, TMEM221,
MGA, NABP1, ITGAL, ELMOD3, TMEM114, MAGIX, NOXA1, MSANTD4, ASB14, ATP13A1, ARRDC5, USP20, AKAP17A, ZNF784, MYORG, KLK15, HAAO, EPHX1, CNOT12, STIMATE-MUSTN1, CAMKV, ADARB2, VWA5B2, GPR161, CAPN15,
TNNT3, NCMAP, SLC13A5, TBC1D9B, CILP, SH3BP1, HPS4, MSN, SUN2, MROH5, CD209, TOMM40L, SEPTIN6, PRSS12, KMT5C, TXK, CYP2W1, TMEM164, TTC28, SHQ1, SCN4B, MAN2B2, UNC13A, TEDDM1, RNASE13,
PCSK6, PHB2, TNFAIP1, TMEM132A, PRDM8, PNKD, IL27RA, FANCA, FUT2, MAN1A1, DTX3, ETV4, ATP2A1, S100A7A, TMEM71, TBX6, CCDC86, TLX1, STEAP3, EEF1A1, DRC8, ZNF200, LINC02693, LYNX1, POLR2E,
CHL1, COLQ, TNNT2, PRRG1, TRIM45, TLE3, PAK6-AS1, CHTOP, DTD1, TSPAN9, SASH3, SEMA3G, LRRC61, CDH4, CDS1, ATPAF1, TRAK1, CEP131, CHRNB2, ATG14, GPR173, ANGPTL2, SORBS1, GCM1, CYTH4,
KRT222, RIN3, TPSAB1, MAP3K11, KLC4, DMRTB1, ZCCHC24, RPS24, DMTN, TPSB2, CALML4, ANKRD13B, TXNL4B, KRAS, DENND2B, ANKS4B, MEF2D, PRTN3, HAP1, RXRB, BAZ1B, LTBP2, CDK9, UBXN7, TRPV4,
FBN3, ZNF276, DNMT3B, JADE2, CDPF1, TRIM54, PRLR, ECE2, LGALS3BP, NOL9, ADAT2, THRA, FNDC7, XKR8, INKA2, ARHGAP31, ABCD1, TUBB4A, ZBED10P, PCNX2, NEU4, GAL3ST3, MAG, PRRT1, LIMD2,
SEMA5B, DNAJC6, PRRC1, SIRPA, CDCA4, GALNT9, POLA1, SST, SLC35E1, FBXL7, ITPK1, ZNF501, SBK1, OXSR1, MTUS2, DNAJB2, CYB5R3, KCNQ1, C5AR1, HOXB5, PIK3C2A, SNAI1, PLEKHF1, CTTN, ARFGAP2,
ZDHHC24, CHID1, NUDT15, ARHGAP23, TRIM25, HOXC5, DSC1, TMEM132E, UPF2, NSL1, C1QTNF3, KCNMA1, SFTPA1, PRKCSH, TMEM151A, BCDIN3D, PIK3R2, CPNE7, EFNB1, FAM219A, NFIX, IFITM10, STIM2, EVA1B, CMTR1,
IRF5, PRPF38B, SPR, BRPF1, TIMM44, ACBD4, CETN2, PRRG2, ZNF564, SPRN, B4GALNT1, TMEM184B, PELI3, BOK, IGF2, KCNJ11, TXNRD1, CFAP157, BEGAIN, OSBPL5, LMAN2, SERP2, NKX3-1, ZBTB47, PRKCA,
TRIM62, KATNAL2, LRTOMT, PLEC, CCDC149, PRTFDC1, DGCR2, SLC22A12, HDHD3, SCRN3, ENTPD8, SCRT1, SCRT2, SFXN3, UST, JPT2, FLCN, AVPR1A, RPRD2, IGSF11, WIPF3, MRPS34, DAZAP2, MVB12B, MRC2,
BAIAP2, CASQ1, ALDH1L2, NUTM2D, GPRASP3, PKM, NOL4L, HDAC7, SPATA31D3, NTNG1, PCYOX1L, ZFP42, RTN4RL1, ARL17A, NHLRC4, STIM1, GATAD2B, ADRB2, SUV39H1, SEC61A2, ST18, TIMP2, CCDC137, ACSS3, ST8SIA2,
MYL12B, ITSN1, KCNQ4, HYOU1, SHISA3, ABCC6, AKAP13, A4GALT, EFHD2, VANGL2, HRH3, SLC8A2, RSPO4, MFN2, FAM167A, FSTL3, CCNJL, CAPN6, PLS1, BLTP3A, ACSL5, GNAT1, H6PD, CYP2S1, GINS4,
DRC3, HEG1, ESRP2, TRIM4, CREB3L1, ASTN1, HMGN5, DSCAML1, PALD1, HOXC8, CST4, CST2, KNCN, JAK3, GPIHBP1, NIBAN1, TIE1, MYEOV, ZNF605, NEXMIF, SYNPO2, KIAA1755, RNF169, DIAPH2, USP35,
PCSK2, SEMA4G, RGS3, KLK10, FAT2, GBP4, PLCD4, ZC3H7B, SLC36A1, VAV2, MAL, PPHLN1, DNAL1, MECP2, KIFBP, LSAMP, RBM25, TKFC, CLDN11, RAB36, INSYN2A, ST7, TMPRSS11D, CFAP263, CAMSAP3,
FAM169A, GOLIM4, ACVR1B, SPACA4, ABL2, SLC29A4, ATAD3C, NTSR1, AGO3, PRKACA, DYNC1LI2, PAX5, RPL27A, GIMAP4, ADORA3, F2RL3, MTAP, PHLDA3, NF1, CCDC33, RNF5, ALOX15B, EFNA3, MAP4K4, KCNN4,
LDAH, TSPOAP1, PNPO, JPH4, KDELR1, C2CD4C, C9orf57, EN2, FHIT, INSM1, CRIPT, BEND3, PML, MYO15A, SMARCC2, STK4, SLC39A4, FHL1, PTCH1, STOML3, HHLA2, PECAM1, KCTD7, CCDC97, CDKN2A,
NACC2, FCSK, KIAA0040, RASGEF1C, B4GALT7, CYP17A1, EPB41L5, SF3B4, RUMY2, SDK2, CREB1, NRG2, RUMY4, LST1, GINS2, IL2RB, DDIT3, RECK, CST3, NKAIN1, WASHC2A, GIN1, ZNF282, MAPK1IP1L, ZBTB42,
CD44, H2BW1, WASHC2C, ANTXR1, CSRNP1, DCANP1, ASPHD2, SPCS2, E2F7, TBX1, SLC35F2, EYA3, CLEC9A, TPCN1, NIPAL2, DDAH1, TDP2, CLVS1, MOCS2, APBA2, TNK2, CAMKK2, PHF8, P2RY8, FOXA2,
ELAC1, TLN1, MLXIP, SOX13, C10orf53, CMTM4, FEZF2, TADA3, CAMKK1, TTYH3, TMEM106C, ATOH8, PEX5, SACK1A, GAPDH, DLX3, BCL2L10, HSD11B2, EIF4G3, NXF1, KNTC1, USP5, EME1, MEOX1, TNFSF12,
GUCD1, NIPA1, PLP2, WSCD2, CASP3, MTSS2, BAK1, RAPGEFL1, OVOL2, LAMC3, TCF7L2, PSAP, FXYD6, NHSL1, SLC7A14, NUDT21, GEMIN8, VAC14, PIGU, SOX3, TRAF1, NFASC, OPA3, TMEM138, SNHG28,
CLEC12B, MLH3, MORN4, HS6ST3, LARP1, TIMM13, TPM3, XIRP1, ATP8A2, CDKN2B, ZNF578, ARHGAP1, GRB7, GABRA3, GLOD5, RNF40, ZNF618, GPR82, CDK5RAP2, TAOK2, TNNI1, ZBTB7B, EZH1, EMP2, PRKAG3,
SHANK3, PRELP, ITFG2, SLC4A2, TSHZ2, BMP1, DBN1, IP6K2

Gene set: hsa-miR-4447
Link: http://www.targetscan.org/cgi-bin/targetscan/vert_70/targetscan.cgi?mirg=hsa-miR-4447
